Organism: Homo sapiens
Source: Harmonizome dataset DISEASES Text-mining Gene-Disease Association Evidence Scores
Set type: disease
Association: gene-disease associations from automated text-mining of biomedical literature
Measurement: association by text-mining

Genes (624):
TNFRSF1B S100A7 TNF CDSN KRT16 LCE3C LCE3B HLA-C IVL CD4 ITGAL CARD14 FLG KRT10 NDUFA5 CCHCR1 HLA-A ICAM1 TRAF3IP2 TARS1 RNF114 ERAP1 LORICRIN TNIP1 IL17A
MRAP VDR IL22 CAMP CCL20 IL23A DEFB4A IL23R IL20RB IL20RA TNFAIP3 NPS ZNF816 ZNF750 CXCL8 IL1B IL1A CRP CCR6 ADSL CD58 CCL27 KRT17 S100A8 LCE3D
CXCL10 TAC1 SELE KLRB1 TGM1 STAT3 HLA-B IL19 HLA-E IL6 NAT9 FBXL19 LCE3A CD79A IL22RA1 SDR16C5 RARRES2 AREG CCL17 IL10 FOXP3 RNASE7 IL17C KLRD1 PDE4A
MICA TCF19 HECA SPATA2 PI3 IL4 S100A9 CXCL9 KRT14 IL2 SLC12A8 IL1RN JAK2 KIR2DL1 VEGFA JUN LAMP3 NELFCD IL36R TLR7 IFNLR1 IL17RA S100A7A IGFL1 CCL13
CYP2S1 CXCL1 IL2RA STAT1 KRT1 CMKLR1 CXCR3 REL C5AR1 PGLYRP4 IFIH1 CASP14 ELOVL6 CLEC4C PLAAT4 CALM3 CALM2 NGF CALM1 MAMDC4 TYK2 TLR2 IFNA1 CD68 COG6
TLR9 CCL22 IL18 CSF2 ELANE KLK7 FN1 PLPP7 TXNRD3 CARMIL2 TEPSIN KRTDAP CXCL11 CYP4F8 CTLA4 TP53 CD1C CLNS1A TGFB1 VCAM1 CCL2 BPIFB6 IGFLR1 CNFN RPS6KA5
RETN CD83 ITGAM VIP FABP5 RDH16 PRR9 JAK3 DSG1 HRAS PGLYRP3 ALOX5 KLK5 VNN3P IL17RD TNFRSF1A NHERF1 JAK1 LEP TCHHL1 CRH CCR10 SLC22A4 CYP26A1 PTPN22
CCL5 GUSB GATA3 CCR5 CD86 PYCR1 IRF1 S100A12 MIR203A CALCA IRF2 ADAM33 CRHR1 FGF7 LYNX1 PTH CP CCRL2 LYZ TIPE3 LCE2B YDJC PPARA AP1S3 CSTA
POMC FOS CD207 ICAM3 CCL1 CD80 OAT PPARG TGM3 STAT4 CXCR2 PCLAF IL18BP SERPINB13 PGLYRP1 ITLN1 HBEGF GJB2 STK40 MPO ALB SELP NFKB1 MKI67 CX3CL1
PCNA SST ODC1 CD300LB EGFR CD40 CAT NFKBIA TBX21 PPARD IL12B TLR4 CCR8 ZC3H12C FLG2 DHODH CXCR1 BCL2L1 MGST2 FOSL1 NAMPT IL17RE TSLP FLT1 SOD2
BPIFC SERPINB8 RARS1 LCE5A TRBV2 POU5F1B IL1R1 TENT4B GPR15LG OCLN RPTOR LTA KRT76 PLA2G1B HRNR WNT5A PGLYRP2 UST TNC MIF LTA4H GOT2 PRPF18 SOCS3 NOD2
CXCL2 RORC INS PSORS1C1 IL31 AGPS ACE PTTG1 DSC1 COXFA4L3 CARD17P TGM5 KLK6 CABIN1 ALPP IGF1 SLPI BPIFB2 GC SELL LOX USP8 NCAM1 OSM HLA-DRB1
APOB CD163 POLR2C NFAT5 IL12RB1 ELOVL3 MICB KIR3DL2 STARD4 ALPG AHR CISH CLDN1 DHFR STAT6 ALPL DYNLT1 EDC4 KRT15 CCL18 CD40LG NELL2 IL15 CST6 PLG
HP NLRP3 GPX1 C6orf15 PYDC1 HPR SGPP2 CCL4 IL21 KLKP1 TTC6 TCHH S100A3 ITGA4 LAP3 LCN2 CCDC88B C4A GPI AOC3 CD69 MX1 PDE7A POU5F1 ITGB2
PRSS22 SPATS2L MIR21 PLCL2 DEFB104A AGPAT5 PTAFR CCR7 KDR RPRD1B SPINK5 MMP3 CSMD1 MRC1 IL17RC HLA-DMA IL26 HLA-DQA1 ORM1 MMP1 KLK8 IL11 GPX5 TOM1L1 IL12RB2
GPX4 KNG1 CASP3 SCARB2 COL17A1 TARBP1 GZMB CYP27B1 TLR8 SPRR1B C3 PON1 HAX1 G6PD KLK1 HLA-DRB4 KLRC2 RBP1 PHB2 CD36 CRABP2 HBA2 IFNG NOS2 CMA1
SPTLC2 SELPLG CXCL5 CCL3 TSBP1 DEF6 CD27 MGA CD209 ALOX12 ADAD1 C12orf57 HMOX1 RNASE3 PRF1 IL32 SERPINB4 APOA1 SEMA3A PTGS2 TLR3 PTPN12 SCARB1 FAM20B MAPK8
JUNB CTSS OAS2 DNAH8 SPP1 NTS TMC6 PTPRD HCAR2 KRT2 HACL2 LTB4R CCL19 FLNA ARG1 TACR1 CTSV CDH1 AMY2B RIGI FGF10 COMP CAP2 HBA1 AKT1
RELA SOCS1 AFF3 ICAM2 FUT4 ANXA5 STAB1 CD1D CD6 MYG1 KLRC1 TNFRSF18 ZMIZ1 KYNU CXCL3 CX3CR1 DUT MAPK14 KRT6A ACP3 UCN AMBP S100Z KRT72 CD19
RNF125 KRT13 CALML3 CRABP1 FZD5 SERPINB3 RUNX1 CCR1 ASB9 MEP1B B2M HPD CTSL LMTK1 KIR2DL2 KRT75 IL13 DNTT MIR146A LPIN2 DPP4 PPP1R11 RNF39 IARS1 S100A11
MIR223 SLC22A5 PTPN11 CD34 IGFBP3 AIM2 ITGAE SERPINB1 CLDN7 PSIP1 VEGFC DHX58 MIR197 POLR2G APOBEC3A CTSD CSN1S1 CTRL DCD ANTXR2 GLIS1 TIMP1 CALML5 IL13RA1 ITGA6
S100A2 NCOA5 TFRC NR4A2 MRGBP SIGIRR CD44 TNFSF12 S100A10 TTC7A CD1A CREM KLRC4 CTSG SYVN1 IL4R CCL4L1 SETD1B PSME4 LILRA4 SPPL2A PHF11 ANXA1 FPGS CCND1
IL24 FZD6 CLINT1 RDH10 FGF1 LTF HSPA4 TMC8 PADI1 SCEL BAX TIA1 EMP2 MMP2 TRAC HLA-G HLA-DQA2 CD7 CDKAL1 MMP19 B3GAT1 IGF1R TNFSF14 KIR3DL1 NKRF
EMCN TNFSF13B HCG4P11 HLA-F IKBKB NR1H3 KRT6B RAB31 APOE PRL NR1D2 PRTN3 IL7R CD300LF CCR2 HACD3 CAP1 ARPC3 CCL11 PFKFB4 RBP2 GAPDH LILRA3 HSPD1 TSGA10
LUZP4 GZMK PKD2L1 ANKK1 BLMH SSX4 SSX4B BAGE2 FBLN5 CLEC2A CD8A MAGEC1 TDO2 CD5 SSX1 EXTL3 MAPK1 MCM7 MAGEA3 HSPG2 IL5 ACTB ACTG1 THY1

Gene set: psoriasis
A common genetically determined, chronic, inflammatory skin disease characterized by rounded erythematous, dry, scaling patches. The lesions have a predilection for nails, scalp, genitalia, extensor surfaces, and the lumbosacral region. Accelerated epidermopoiesis is considered to be the fundamental pathologic feature in psoriasis. (Experimental Factor Ontology, EFO_0000676)
